Compound: Axitinib
Species: Homo sapiens
Database: DSigDB
Evidence: approved drug, PubChem bioassay activity

Targets (105):
- AAK1 (AP2 associated kinase 1): Kd 1.2 uM
- ABL1 (ABL proto-oncogene 1, non-receptor tyrosine kinase): Kd 0.0015 uM; Kd 0.0036 uM; Kd 0.02 uM; Kd 0.023 uM
- ABL2 (ABL proto-oncogene 2, non-receptor tyrosine kinase): Kd 0.07 uM
- ACVR2B (activin A receptor type 2B): Kd 5.2 uM
- AHR (aryl hydrocarbon receptor): AhR Potency (uM) 2.28175 uM; Potency 3.7578 uM
- ANKK1 (ankyrin repeat and kinase domain containing 1): Kd 3.6 uM
- ATAD5 (ATPase family AAA domain containing 5): Potency 0.2371 uM; ATAD5 Potency (uM) 0.473079 uM
- AURKA (aurora kinase A): Kd 0.072 uM
- AURKB (aurora kinase B): Kd 0.011 uM
- AURKC (aurora kinase C): Kd 0.0013 uM
- AXL (AXL receptor tyrosine kinase): Kd 0.42 uM
- BLK (BLK proto-oncogene, Src family tyrosine kinase): Kd 3.1 uM
- BMP2K (BMP2 inducible kinase): Kd 1.0 uM
- BMPR1B (bone morphogenetic protein receptor type 1B): Kd 2.9 uM
- CAMKK1 (calcium/calmodulin dependent protein kinase kinase 1): Kd 1.4 uM
- CAMKK2 (calcium/calmodulin dependent protein kinase kinase 2): Kd 1.5 uM
- CDC42BPB (CDC42 binding protein kinase beta): Kd 4.8 uM
- CDK16 (cyclin dependent kinase 16): Kd 5.3 uM
- CDKL2 (cyclin dependent kinase like 2): Kd 0.53 uM
- CSF1R (colony stimulating factor 1 receptor): Kd 0.021 uM
- CSK (C-terminal Src kinase): Kd 1.1 uM
- CSNK2A2 (casein kinase 2 alpha 2): Kd 2.8 uM
- DDR1 (discoidin domain receptor tyrosine kinase 1): Kd 0.34 uM
- DDR2 (discoidin domain receptor tyrosine kinase 2): Kd 5.3 uM
- EGFR (epidermal growth factor receptor): Kd 2.3 uM; Kd 6.2 uM
- EIF2AK2 (eukaryotic translation initiation factor 2 alpha kinase 2): Kd 7.4 uM
- EPHB6 (EPH receptor B6): Kd 0.36 uM
- ESR1 (estrogen receptor 1): Potency 0.0841 uM; Potency 6.74 uM; Ratio Potency (uM) 9.89298 uM
- FGFR1 (fibroblast growth factor receptor 1): Kd 0.38 uM
- FGFR2 (fibroblast growth factor receptor 2): Kd 0.11 uM
- FGFR3 (fibroblast growth factor receptor 3): Kd 0.21 uM
- FGR (FGR proto-oncogene, Src family tyrosine kinase): Kd 1.8 uM
- FLT1 (fms related receptor tyrosine kinase 1): Kd 0.0058 uM
- FLT3 (fms related receptor tyrosine kinase 3): Kd 0.031 uM; Kd 0.042 uM; Kd 0.2 uM; Kd 0.25 uM
- FLT4 (fms related receptor tyrosine kinase 4): Kd 0.17 uM
- GAK (cyclin G associated kinase): Kd 2.7 uM
- GRK4 (G protein-coupled receptor kinase 4): Kd 2.3 uM
- HUNK (hormonally up-regulated Neu-associated kinase): Kd 1.5 uM
- IRAK1 (interleukin 1 receptor associated kinase 1): Kd 3.1 uM
- ITK (IL2 inducible T cell kinase): Kd 1.2 uM
- JAK2 (Janus kinase 2): Kd 3.3 uM
- JAK3 (Janus kinase 3): Kd 3.1 uM
- KDR (kinase insert domain receptor): Kd 0.0059 uM
- KIT (KIT proto-oncogene, receptor tyrosine kinase): Kd 0.00049 uM; Kd 0.0014 uM; Kd 0.0017 uM; Kd 0.0032 uM
- LCK (LCK proto-oncogene, Src family tyrosine kinase): Kd 2.7 uM
- LRRK2 (leucine rich repeat kinase 2): Kd 0.92 uM; Kd 0.99 uM
- MAP2K1 (mitogen-activated protein kinase kinase 1): Kd 2.7 uM
- MAP2K2 (mitogen-activated protein kinase kinase 2): Kd 2.6 uM
- MAP2K5 (mitogen-activated protein kinase kinase 5): Kd 0.14 uM
- MAP3K12 (mitogen-activated protein kinase kinase kinase 12): Kd 1.7 uM
- MAP3K19 (mitogen-activated protein kinase kinase kinase 19): Kd 0.27 uM
- MAP3K20 (mitogen-activated protein kinase kinase kinase 20): Kd 2.6 uM
- MAP3K3 (mitogen-activated protein kinase kinase kinase 3): Kd 2.8 uM
- MAP3K4 (mitogen-activated protein kinase kinase kinase 4): Kd 5.6 uM
- MAP3K9 (mitogen-activated protein kinase kinase kinase 9): Kd 3.0 uM
- MAP4K1 (mitogen-activated protein kinase kinase kinase kinase 1): Kd 0.33 uM
- MAP4K2 (mitogen-activated protein kinase kinase kinase kinase 2): Kd 1.3 uM
- MAP4K3 (mitogen-activated protein kinase kinase kinase kinase 3): Kd 1.2 uM
- MAP4K4 (mitogen-activated protein kinase kinase kinase kinase 4): Kd 0.35 uM
- MAP4K5 (mitogen-activated protein kinase kinase kinase kinase 5): Kd 0.55 uM
- MAPK10 (mitogen-activated protein kinase 10): Kd 1.1 uM
- MAPK8 (mitogen-activated protein kinase 8): Kd 3.9 uM
- MERTK (MER proto-oncogene, tyrosine kinase): Kd 3.2 uM
- MET (MET proto-oncogene, receptor tyrosine kinase): Kd 0.82 uM; Kd 0.99 uM; Kd 1.1 uM
- MINK1 (misshapen like kinase 1): Kd 0.56 uM
- MYLK2 (myosin light chain kinase 2): Kd 1.3 uM
- MYLK3 (myosin light chain kinase 3): Kd 1.7 uM
- MYO3A (myosin IIIA): Kd 1.9 uM
- NFE2L2 (NFE2 like bZIP transcription factor 2): Ratio Potency (uM) 4.05727 uM
- NTRK1 (neurotrophic receptor tyrosine kinase 1): Kd 1.8 uM
- NUAK2 (NUAK family kinase 2): Kd 1.3 uM
- PAK4 (p21 (RAC1) activated kinase 4): Kd 4.5 uM
- PDGFRA (platelet derived growth factor receptor alpha): Kd 0.00051 uM
- PDGFRB (platelet derived growth factor receptor beta): Kd 0.00057 uM
- PKN2 (protein kinase N2): Kd 2.7 uM
- PLK4 (polo like kinase 4): Ki 0.0042 uM; Kd 0.016 uM; IC50 0.046 uM
- RET (ret proto-oncogene): Kd 0.1 uM; Kd 0.12 uM; Kd 1.3 uM; Kd 1.6 uM
- RIOK1 (RIO kinase 1): Kd 1.2 uM
- RIOK3 (RIO kinase 3): Kd 1.0 uM
- RIPK1 (receptor interacting serine/threonine kinase 1): Kd 2.5 uM
- RIPK2 (receptor interacting serine/threonine kinase 2): Kd 9.9 uM
- RIPK4 (receptor interacting serine/threonine kinase 4): Kd 1.4 uM
- ROS1 (ROS proto-oncogene 1, receptor tyrosine kinase): Kd 3.2 uM
- SIK1 (salt inducible kinase 1): Kd 2.1 uM
- SLK (STE20 like kinase): Kd 1.0 uM
- SRPK1 (SRSF protein kinase 1): Kd 1.8 uM
- SRPK3 (SRSF protein kinase 3): Kd 2.3 uM
- STK10 (serine/threonine kinase 10): Kd 1.2 uM
- STK16 (serine/threonine kinase 16): Kd 0.37 uM
- STK3 (serine/threonine kinase 3): Kd 2.2 uM
- STK4 (serine/threonine kinase 4): Kd 1.4 uM
- TDP1 (tyrosyl-DNA phosphodiesterase 1): Potency 2.6609 uM; Potency 4.2172 uM
- TEK (TEK receptor tyrosine kinase): Kd 0.31 uM
- TESK1 (testis associated actin remodelling kinase 1): Kd 4.3 uM
- TIE1 (tyrosine kinase with immunoglobulin like and EGF like domains 1): Kd 0.097 uM
- TNIK (TRAF2 and NCK interacting kinase): Kd 0.18 uM
- TNK1 (tyrosine kinase non receptor 1): Kd 0.16 uM
- TNK2 (tyrosine kinase non receptor 2): Kd 6.0 uM
- TP53 (tumor protein p53): Potency 0.7498 uM; Ratio Potency (uM) 0.999848 uM
- TTK (TTK protein kinase): Kd 3.9 uM
- TXK (TXK tyrosine kinase): Kd 2.4 uM
- TYK2 (tyrosine kinase 2): Kd 3.6 uM
- ULK2 (unc-51 like autophagy activating kinase 2): Kd 9.9 uM
- ULK3 (unc-51 like kinase 3): Kd 0.67 uM
- YES1 (YES proto-oncogene 1, Src family tyrosine kinase): Potency 0.6884 uM; Kd 2.7 uM
